NR1H2 human tf ARCHS4 coexpression
Homo sapiens, Enrichr library ARCHS4 TFs Coexp

Set type: genes whose expression correlates most with the named gene across public RNA-seq samples
Resource: http://amp.pharm.mssm.edu/archs4

Genes (299):
ABCD1, ABTB1, ACADVL, ACSS1, ADAM8, ADGRE5, AKT1S1, ANAPC2, ANXA11, AP5B1, AP5Z1, APH1A, ARAF, ARAP1, ARF5, ARHGAP27, ARHGAP30, ARHGAP4, ARHGAP45, ARHGAP9, ARHGDIA, ARHGEF1, ARID5A, ARL6IP4, ARPC1B,
ARRB2, ARRDC2, ARSA, ATG2A, BAK1, BCL3, BLVRB, BSG, C19orf38, CAPG, CAPN1, CCM2, CCND3, CD37, CD74, CDC37, CEBPB, CFL1, CHTF8, CLASRP, CLCN7, CNPPD1, CNPY3, COPE, CORO1B,
CRTC2, CSK, CST3, CTDSP1, CYBA, CYBC1, CYTH1, CYTH4, DBNL, DEF6, DGKZ, DNASE1L1, DNM2, DOK3, DPP7, DRAP1, EEF1D, EFHD2, EGLN2, EHBP1L1, EHD1, EIF3G, ELL, ELOVL1, EML3,
EMP3, ESRRA, FAM53B, FASTK, FBRS, FBXW5, FCGRT, FERMT3, FGD3, FLII, FLOT2, FMNL1, FPGS, FURIN, FZR1, GIMAP1-GIMAP5, GMIP, GNA15, GNAI2, GNB2, GPSM3, GPX1, GRINA, GRK2, GRK6,
GRN, GSDMD, GSTK1, GUK1, HCK, HCLS1, HDAC10, HGS, HLA-A, HLA-B, HLA-DRB1, HLA-E, HPS1, HSF1, ICAM3, IKBKG, IMPDH1, INPP5D, IRF3, IRF5, IRF9, JUNB, KCNAB2, KCNN4, KEAP1,
KLF13, KLF16, LAPTM5, LGALS9, LIMD2, LMAN2, LMF2, LRCH4, LRP10, LSP1, LY6E, LYL1, MAF1, MAN2B1, MAP2K3, MAP3K11, MAPKAPK2, MAPKAPK3, MBOAT7, MED15, MED16, MED25, MGAT1, MOB3C, MPG,
MVP, MXD4, MYD88, MYO1G, MYO9B, NAPA, NAPRT, NFE2, NINJ1, NPEPL1, NRROS, NUCB1, OAZ1, OGFR, OSCAR, PARP10, PARVG, PBXIP1, PFKL, PFN1, PIK3R5, PIM3, PKN1, PLEKHM2, PLEKHO2,
PLIN3, PNPLA6, PPM1M, PPP1R12C, PPP1R18, PPP1R9B, PPP4C, PPP6R1, PRKCD, PTPN6, PTPRCAP, PXN, R3HDM4, RAB1B, RAB35, RAB5C, RAC2, RAD23A, RALY, RAPGEF1, RARA, RASGRP2, RASSF5, RBM42, RELA,
RELB, RELT, REXO1, RGS19, RHOG, RILP, RIN3, RNASET2, RNF167, RNPEPL1, RP11-1094M14.8, RP11-343C2.11, RPS6KA4, S100A4, S1PR4, SART1, SASH3, SBNO2, SCAMP2, SCAND1, SCYL1, SDF4, SH3BP1, SH3BP5L, SHARPIN,
SHKBP1, SIPA1, SLC10A3, SLC16A3, SLC38A10, SLC66A2, SLC75A1, SLC8B1, SPI1, STAT6, STING1, STK40, STX10, STX11, STXBP2, SUN2, SYK, SYNGR2, SZRD1, TAGLN2, TALDO1, TAP1, TBC1D10C, TCIRG1, TFE3,
TGFB1, THEMIS2, TICAM1, TLE5, TLN1, TMC6, TMC8, TMEM109, TMEM127, TMEM250, TMEM259, TNFRSF14, TNFRSF1A, TNFRSF1B, TNFSF12, TNIP1, TOM1, TP53I13, TPP1, TRABD, TRADD, TRPV2, TSC22D4, TSPO, TWF2,
TYK2, TYMP, UBA7, UBXN6, UCP2, ULK3, UNC13D, UNC93B1, USF2, VASP, VPS51, VSIR, WAS, WBP2, WDR1, WDR81, WDTC1, XAB2, YPEL3, ZBTB7B, ZC3H3, ZNF524, ZNF865, ZYX
